# Proteinase inhibitor I2, Kunitz metazoa

Organism: Homo sapiens
Source: Harmonizome dataset InterPro Predicted Protein Domain Annotations
Set type: protein domain
Association: protein-protein domain associations by sequence similarity to domain signatures
Measurement: association by computational motif search

Genes (18):
- AMBP (alpha-1-microglobulin/bikunin precursor)
- COL6A3 (collagen type VI alpha 3 chain)
- SPINT3 (serine peptidase inhibitor, Kunitz type 3)
- PAPLN (papilin, proteoglycan like sulfated glycoprotein)
- WFIKKN1 (WAP, follistatin/kazal, immunoglobulin, kunitz and netrin domain containing 1)
- COL28A1 (collagen type XXVIII alpha 1 chain)
- SPINT4 (serine peptidase inhibitor, Kunitz type 4)
- APP (amyloid beta precursor protein)
- EPPIN-WFDC6 (EPPIN-WFDC6 readthrough)
- COL7A1 (collagen type VII alpha 1 chain)
- WFDC6 (WAP four-disulfide core domain 6)
- WFDC8 (WAP four-disulfide core domain 8)
- TFPI (tissue factor pathway inhibitor)
- TFPI2 (tissue factor pathway inhibitor 2)
- SPINT2 (serine peptidase inhibitor, Kunitz type 2)
- WFIKKN2 (WAP, follistatin/kazal, immunoglobulin, kunitz and netrin domain containing 2)
- APLP2 (amyloid beta precursor like protein 2)
- SPINT1 (serine peptidase inhibitor, Kunitz type 1)

Link: https://www.ebi.ac.uk/interpro/entry/IPR002223
